Organism: Homo sapiens
Source: DSigDB
Evidence: text mining of abstracts

Genes named with it (7):
- CD4 (CD4 molecule): PMID 20486926, 22743598, 20002500, 23032412, 24274723, 21157298
- CDT1 (chromatin licensing and DNA replication factor 1): PMID 24076185, 22359586, 23341120, 22049154, 22049154, 22049154
- CYGB (cytoglobin): PMID 22139684, 22550269, 19931478, 23373097, 23745048
- HERC2 (HECT and RLD domain containing E3 ubiquitin protein ligase 2): PMID 24706759, 24706759, 21147915, 21147915, 21966466, 25101238
- HLP (hyperkeratosis lenticularis perstans): PMID 22273859, 20100816, 22550269, 19931478, 21682753, 21682753
- NFKBIL1 (NFKB inhibitor like 1): PMID 20102298, 20102298, 23886114, 23886114, 23750830, 23750830
- SLC2A4 (solute carrier family 2 member 4): PMID 24706759, 21147915, 21966466, 21952243, 25101238, 24937386

Compound: indinavir
